eye pigment granule organization
Canis lupus familiaris, Gene Ontology annotations

A process that is carried out at the cellular level which results in the assembly, arrangement of constituent parts, or disassembly of intracellular pigment storage granules in the eye.

Identifier: GO:0008057
Synonyms: eye pigment granule organisation
Parent terms: is a pigment granule organization
Aspect: biological process
Evidence codes: IBA biological aspect of ancestor

Genes annotated directly (1):
- BLOC1S4 (biogenesis of lysosomal organelles complex 1 subunit 4): involved in, IBA
